Organism: Mus musculus
Source: Gene Ontology annotations
Aspect: molecular function
Evidence codes: IBA biological aspect of ancestor; IDA direct assay; IEA electronic annotation; ISO sequence orthology

Genes annotated directly (1):
- Aldh4a1 (aldehyde dehydrogenase 4 family, member A1): enables, IDA PMID:23928095; IEA; IBA; ISO

GO term: L-glutamate gamma-semialdehyde dehydrogenase (NAD+) activity
L-glutamate 5-semialdehyde + NAD+ + H2O = L-glutamate + NADH + 2 H+.
Identifier: GO:0003842
Parent terms: is a aldehyde dehydrogenase (NAD+) activity
